Organism: Gallus gallus
Source: Gene Ontology annotations
Aspect: biological process
Evidence codes: IBA biological aspect of ancestor; IEA electronic annotation

Genes annotated directly (2):
- NOS1 (nitric oxide synthase 1): involved in, IBA
- NOS2 (nitric oxide synthase 2): involved in, IBA

Genes annotated directly: involved in, IEA (4):
AGTR2, CD36, GUCY1A3, GUCY1B3

GO term: nitric oxide-cGMP-mediated signaling
An intracellular signaling cassette in which the signal is passed on within the cell by nitric oxide (NO) activating soluble guanylyl cyclase (sGC). Includes synthesis of nitric oxide, guanylyl cyclase activity, and downstream effectors that further transmit the signal within the cell following activation by cGMP.
Identifier: GO:0038060
Synonyms: canonical nitric oxide signaling; classical nitric oxide signaling; nitric oxide-cGMP-mediated signal transduction; nitric oxide-cGMP-mediated signaling pathway; nitric oxide-cGMP-mediated signalling pathway; NO-cGMP signaling pathway
Parent terms: is a intracellular signaling cassette
